# adenylate cyclase-inhibiting G protein-coupled receptor signaling pathway

Organism: Danio rerio
Source: Gene Ontology annotations
Aspect: biological process
Evidence codes: IBA biological aspect of ancestor; IDA direct assay; IEA electronic annotation; ISS sequence or structural similarity

A G protein-coupled receptor signaling pathway in which the signal is transmitted via the inhibition of adenylyl cyclase activity and a subsequent decrease in the intracellular concentration of cyclic AMP (cAMP).

Genes annotated directly (1):
- paqr7b (progestin and adipoQ receptor family member VII, b): involved in, IDA PMID:16899559

Genes annotated directly: involved in, IEA (4):
- casr (calcium sensing receptor)
- npy2r (neuropeptide Y receptor Y2)
- npy2rl (neuropeptide Y receptor Y2, like)
- psap (prosaposin)

Genes annotated directly: involved in, IBA (8):
- palm1a (paralemmin 1a)
- palm1b (paralemmin 1b)
- gpr37l1a (G protein-coupled receptor 37 like 1a)
- gpr37a (G protein-coupled receptor 37a)
- mtnr1aa (melatonin receptor 1A a)
- gpr37b (G protein-coupled receptor 37b)
- gpr37l1b (G protein-coupled receptor 37 like 1b)
- sst6.2 (somatostatin 6.2)

Genes annotated directly: involved in, ISS (6):
adgrg6, aplnra, aplnrb, oxtra, oxtrb, smo

Further genes annotated to more specific terms (39):
adra1aa, adra1ab, adra1ba, adra1d, adra2a, adra2c, adra2da, adra2db, adrb2b, adrb3a, adrb3b, chrm3a, chrm4a, drd1a, drd2l, drd3, drd4-rs, drd4a, drd5a, drd5b, drd6b, drd7, grm1a, grm1b, grm2a,
grm6b, htr1aa, htr1fa, htr1fb, htr4, htr5aa, htr7a, htr7b, htr7c, htr7d, or90b1, or90e2, si:dkey-247m21.3, taar19s

Identifier: GO:0007193
Synonyms: adenylate cyclase-inhibiting GPCR signaling pathway; G protein signaling, adenylate cyclase inhibiting pathway; G protein signaling, adenylyl cyclase inhibiting pathway; G protein signalling, adenylate cyclase inhibiting pathway; G protein signalling, adenylyl cyclase inhibiting pathway; G-protein signaling, adenylate cyclase inhibiting pathway
Parent terms: is a adenylate cyclase-modulating G protein-coupled receptor signaling pathway
Child terms with annotated genes: adenylate cyclase-inhibiting dopamine receptor signaling pathway (4); adenylate cyclase-inhibiting G protein-coupled glutamate receptor signaling pathway (4); adenylate cyclase-inhibiting G protein-coupled acetylcholine receptor signaling pathway (2); adenylate cyclase-inhibiting serotonin receptor signaling pathway (7); adenylate cyclase-inhibiting adrenergic receptor signaling pathway (30)
